GATOR1 complex
Nakaseomyces glabratus CBS 138, Gene Ontology annotations

A GTPase-activating protein (GAP) complex that regulates TORC1 signaling by interacting with the Rag GTPase. In human, the GATOR1 complex consists of DEPDC5, NPRL2, and NPRL3. In S. cerevisiae, this complex is referred to as SEACIT and contains the Iml1p, Npr2p, and Npr3p proteins.

Identifier: GO:1990130
Synonyms: IML1 complex; SEACIT complex
Parent terms: is a protein-containing complex; part of Seh1-associated complex
Aspect: cellular component
Evidence codes: IEA electronic annotation

Genes annotated directly (1):
- CAGL0B02013g: part of, IEA
